Organism: Homo sapiens
Source: Harmonizome

SFRP1, SFRP2, SFRP5 (negative regulation of planar cell polarity pathway involved in axis elongation; Any process that stops, prevents, or reduces the frequency, rate or extent of planar cell polarity pathway involved in axis elongation. (Gene Ontology, GO_2000041))
POLRMT, TFAM, TFB2M (transcription initiation from mitochondrial promoter; A transcription initiation process that takes place at a promoter on the mitochondrial chromosome, and results in RNA synthesis by a mitochondrial RNA polymerase. (Gene Ontology, GO_0006391))
CPEB2, CPEB3 (regulation of cytoplasmic translational elongation; Any process that modulates the frequency, rate or extent of cytoplasmic translational elongation. (Gene Ontology, GO_1900247))
LZTFL1 (negative regulation of protein localization to ciliary membrane; Any process that stops, prevents or reduces the frequency, rate or extent of protein localization to ciliary membrane. (Gene Ontology, GO_1903568))
DEDD, MACROH2A1, MACROH2A2, NOL11, NUCLEOLIN (regulation of transcription of nuclear large rrna transcript from rna polymerase i promoter; Any process that modulates the frequency, rate or extent of transcription of nuclear large rRNA transcript from RNA polymerase I promoter. (Gene Ontology, GO_1901836))
BMP4 (negative regulation of branch elongation involved in ureteric bud branching; Any process that reduces the frequency, rate or extent of branch elongation involved in ureteric bud branching, the growth of a branch of the ureteric bud along its axis. (Gene Ontology, GO_0072096))
ATG16L1, ATG16L2, ATG5, ATG7 (negative stranded viral rna replication; A viral genome replication process where the template genome is negative stranded, single stranded RNA ((-)ssRNA). (Gene Ontology, GO_0039689))
TGFB1 (branch elongation involved in mammary gland duct branching; The developmental growth process in which a branch of a mammary gland duct elongates. (Gene Ontology, GO_0060751))
GAL (regulation of root hair elongation; Any process that modulates the frequency, rate or extent of root hair elongation. (Gene Ontology, GO_1902890))
SLC25A12, SLC25A13 (malate-aspartate shuttle; The process of transferring reducing equivalents from the cytosol into the mitochondria; NADH is used to synthesise malate in the cytosol; this compound is then transported into the mitochondria where it is converted to oxaloacetate using NADH, the oxaloacetate reacts with gluamate to form aspartate, and the aspartate then returns to the cytosol to complete the cycle. (Gene Ontology, GO_0043490))
ELOVL1, ELOVL2, ELOVL3, ELOVL5, ELOVL7 (fatty acid elongation, unsaturated fatty acid; Elongation of a fatty acid chain into which one or more C-C double bonds have been introduced. (Gene Ontology, GO_0019368))
CD2AP, FURIN, GATA6 (negative regulation of transforming growth factor beta1 production; Any process that stops, prevents, or reduces the frequency, rate, or extent of production of transforming growth factor-beta1. (Gene Ontology, GO_0032911))
CTBP1 (negative regulation of transcription from rna polymerase ii promoter by histone modification; A histone modification that results in negative regulation of transcription from RNA polymerase II promoter. (Gene Ontology, GO_1903758))
ERN1 (ufp-specific transcription factor mrna processing involved in endoplasmic reticulum unfolded protein response; The spliceosome-independent cleavage and ligation of the mRNA encoding a UFP-specific transcription factor to remove a single intron, thereby increasing both the translational efficiency of the processed mRNA and the activity of the protein it encodes. (Gene Ontology, GO_0030969))
VPS4B (positive regulation of centriole elongation; Any process that activates or increases the frequency, rate or extent of centriole elongation. (Gene Ontology, GO_1903724))
CHEK2 (regulation of mitotic cell cycle dna replication; Any process that modulates the frequency, rate or extent of mitotic cell cycle DNA replication. (Gene Ontology, GO_1903463))
ROBO1, ROBO2 (negative regulation of negative chemotaxis; Any process that stops, prevents, or reduces the frequency, rate or extent of the directed movement of a motile cell or organism towards a lower concentration in a concentration gradient of a specific chemical. (Gene Ontology, GO_0050925))
PTHLH (mammary gland bud elongation; The process in which the mammary gland bud grows along its axis. (Gene Ontology, GO_0060649))
ATRX, CDC7, DBF4B, INO80, WIZ (positive regulation of nuclear cell cycle dna replication; Any process that activates or increases the frequency, rate or extent of The DNA-dependent DNA replication that occurs in the nucleus of eukaryotic organisms as part of the cell cycle. (Gene Ontology, GO_0010571))
AATF, ABCA7, BACE2, ITM2B (negative regulation of amyloid precursor protein biosynthetic process; Any process that stops, prevents, or reduces the frequency, rate or extent of the chemical reactions and pathways resulting in the formation of amyloid precursor protein (APP), the precursor of beta-amyloid. (Gene Ontology, GO_0042985))
GPD1 (glycerophosphate shuttle; The process of transferring reducing equivalents from the cytosol into the mitochondria; NADH is used to synthesise glycerol 3-phosphate in the cytosol; this compound is then transported into the mitochondria where it is converted to dihydroxyacetone phosphate (DHAP) using FAD; DHAP then returns to the cytosol to complete the cycle. (Gene Ontology, GO_0006127))
BCL3, GHRL, GHSR, IL10, LILRB1 (negative regulation of tumor necrosis factor biosynthetic process; Any process that stops, prevents, or reduces the frequency, rate or extent of the chemical reactions and pathways resulting in the formation of tumor necrosis factor, an inflammatory cytokine produced by macrophages/monocytes during acute inflammation and which is responsible for a diverse range of signaling events within cells, leading to necrosis or apoptosis. (Gene Ontology, GO_0042536))
NOD2 (regulation of antibacterial peptide biosynthetic process; Any process that modulates the frequency, rate, or extent of antibacterial peptide biosynthesis. (Gene Ontology, GO_0002808))
FTH1, SRI (sequestering of iron ion; The process of binding or confining iron ions such that they are separated from other components of a biological system. (Gene Ontology, GO_0097577))
TAPBPL (negative regulation of antigen processing and presentation of peptide antigen via mhc class i; Any process that stops, prevents, or reduces the frequency, rate, or extent of antigen processing and presentation of peptide antigen via MHC class I. (Gene Ontology, GO_0002590))
CAMK2B (inhibitory g-protein coupled receptor phosphorylation; The process that inhibits the signaling function of a G-protein coupled receptor by addition of a phosphate group to its third intracellular loop consensus site. (Gene Ontology, GO_0002030))
HLA-DOA, HLA-DOB, TAPBPL (negative regulation of antigen processing and presentation of peptide antigen; Any process that stops, prevents, or reduces the frequency, rate, or extent of antigen processing and presentation of peptide antigen. (Gene Ontology, GO_0002584))
FTH1, SRI (intracellular sequestering of iron ion; The process of binding or confining iron ions in an intracellular area such that they are separated from other components of a biological system. (Gene Ontology, GO_0006880))
CD209, CLEC4M, TAP2 (peptide antigen transport; The directed movement of a peptide antigen into, out of or within a cell, or between cells, by means of some agent such as a transporter or pore. The peptide antigen is typically, but not always, processed from an endogenous or exogenous protein. (Gene Ontology, GO_0046968))
FOXP3 (regulation of cd4-positive, cd25-positive, alpha-beta regulatory t cell differentiation; Any process that modulates the frequency, rate or extent of differentiation of CD4-positive, CD25-positive, alpha-beta regulatory T cells. (Gene Ontology, GO_0032829))

Collection: GO Biological Process Annotations 2015
